synapsis (GO:0007129)
Caenorhabditis elegans, WormEnrichr library GO Biological Process GeneRIF Predicted zscore

Set type: genes predicted for the term from their co-expression with genes already linked to it

Genes (200):
dmsr-8 fmil-1 F21D12.3 cdka-1 tmc-1 seb-3 scd-2 mec-1 madd-2 gpcp-1 aex-3 qui-1 unc-77 hda-4 unc-14 egl-19 tub-2 tbc-8 shl-1 lfi-1 trk-1 pde-3 lin-59 jph-1 mfsd-6
unc-10 egl-10 unc-16 che-12 plc-1 ptp-1 srsy-2 ilcr-1 lin-14 unc-70 dyn-1 nrsn-1 nep-21 nca-2 nlr-1 clh-2 unc-9 camt-1 unc-44 wdfy-3 olrn-1 unc-18 F19C6.3 twk-39 plx-2
unc-53 rbf-1 F54G2.1 npr-2 K05F1.6 cfi-1 prhg-1 apa-2 rpi-2 frm-8 ida-1 syg-1 madd-4 tyra-3 mca-3 H11E01.3 trp-2 Y39G10AR.11 sma-9 lgc-56 gar-2 ckr-2 jac-1 egl-2 unc-64
T28D6.5 hif-1 dgk-1 slo-2 tbc-16 rab-3 pitp-1 dgk-5 mig-39 jnk-1 Y64G10A.7 tag-180 glb-25 ptl-1 pde-4 che-3 kin-1 unc-33 unc-26 rimb-1 exp-2 Y73F8A.5 dmsr-1 sipa-1 zfh-2
T04C9.1 ptp-3 DH11.5 rgs-6 slo-1 syd-1 pde-1 gbb-1 F28E10.1 klp-4 kcnl-3 npr-7 spc-1 mpz-1 rhgf-1 gpa-7 nep-11 nrx-1 unc-41 rpy-1 sad-1 cest-19 C03H5.6 mig-38 acy-2
grk-2 amt-3 ZK265.7 lgc-39 unc-104 cdh-1 pll-1 tom-1 B0198.3 lev-10 zoo-1 cla-1 jip-1 pghm-1 daf-5 W05H12.1 arcp-1 unc-103 cpna-5 lge-1 glc-3 C26D10.6 tpa-1 ccb-1 unc-80
gbb-2 kcc-2 egl-8 dop-5 pdfr-1 tax-6 marc-5 twk-2 unc-58 dop-6 VM106R.1 unc-7 kvs-3 dgk-3 dop-2 H10E21.5 Y54G2A.26 unc-2 unc-79 unc-73 rbc-1 F10E7.9 F32B5.7 gap-1 rpm-1
abts-3 mgl-3 frm-3 ZC581.9 kcnl-1 K09F5.6 T28D6.4 daf-37 tba-5 cha-1 eat-4 gfrl-1 ncx-4 unc-36 mgl-2 max-1 lad-2 clip-1 unc-31 cab-1 unc-13 ubc-17 sul-2 inx-1 bug-1
